Gene set: PMC4579349-supp 29.18.1915 Table S9.xlsx-DOWN SP1 upperQ-Unnamed 0
Species: Homo sapiens
Database: Enrichr library Rummagene signatures
Study: PMC4579349
Set type: gene sets mined from supplementary tables of open-access papers
Resource: https://rummagene.com/

Labelled down (23):
- GNPNAT1 (glucosamine-phosphate N-acetyltransferase 1)
- ARHGAP10 (Rho GTPase activating protein 10)
- SNRK (SNF related kinase)
- ZC3H12C (zinc finger CCCH-type containing 12C)
- HOMER3 (homer scaffold protein 3)
- CPSF6 (cleavage and polyadenylation specific factor 6)
- RNPEPL1 (arginyl aminopeptidase like 1)
- KLHDC1 (kelch domain containing 1)
- WTAP (WT1 associated protein)
- LRRC1 (leucine rich repeat containing 1)
- TMEM135 (transmembrane protein 135)
- DENND1A (DENN domain containing 1A)
- CD34 (CD34 molecule)
- PLXND1 (plexin D1)
- HOXA3 (homeobox A3)
- IQGAP2 (IQ motif containing GTPase activating protein 2)
- IRF1 (interferon regulatory factor 1)
- SEMA4D (semaphorin 4D)
- PKN3 (protein kinase N3)
- PCDH7 (protocadherin 7)
- DCLRE1B (DNA cross-link repair 1B)
- SLCO3A1 (solute carrier organic anion transporter family member 3A1)
- SIRT3 (sirtuin 3)
